Organism: Mus musculus
Source: Gene Ontology annotations
Aspect: molecular function
Evidence codes: IEA electronic annotation; ISA sequence alignment; ISO sequence orthology; ISS sequence or structural similarity

Genes annotated directly (5):
- Slc18a2 (solute carrier family 18 (vesicular monoamine), member 2): enables, ISO
- Slc22a2 (solute carrier family 22 (organic cation transporter), member 2): enables, IEA; ISO
- Slc6a14 (solute carrier family 6 (neurotransmitter transporter), member 14): enables, ISS PMID:10446133
- Slc7a8 (solute carrier family 7 (cationic amino acid transporter, y+ system), member 8): enables, ISA PMID:10610726
- Slc22a16 (solute carrier family 22 (organic cation transporter), member 16): enables, ISO

Further genes annotated to more specific terms (6):
Aqp8 Flvcr1 Flvcr2 Rhag Slc44a1 Slc44a2

GO term: amine transmembrane transporter activity
Enables the transfer of amines, including polyamines, from one side of a membrane to the other. Amines are organic compounds that are weakly basic in character and contain an amino (-NH2) or substituted amino group.
Identifier: GO:0005275
Synonyms: amine/polyamine transmembrane transporter activity; amino acid-polyamine transmembrane transporter activity
Parent terms: is a transmembrane transporter activity
Child terms with annotated genes: methylammonium transmembrane transporter activity (2); ethanolamine transmembrane transporter activity (4)
